# Glandular Neoplasms

Organism: Homo sapiens
Source: DisGeNET, all sources
Class: Neoplastic Process

Score 0.3 or more (2):
LATS1, AS3MT

Score below 0.1, mostly text-mined (6):
CDKN2A H3P10 CTNNB1 KRAS SOX10 IMP3

UMLS: C0205854
